FOXR1 (Homo sapiens): relations recorded in curated interaction databases

FOXR1 interacts with A2M (IntAct) [PMID 32814053]; ACTL6A (IntAct/BioGRID) [PMID 25609649]; APBB2 (IntAct) [PMID 32814053]; ATP2B3 (IntAct/BioGRID) [PMID 25609649]; BANP (IntAct/BioGRID) [PMID 25416956, 32296183]; BRD8 (IntAct/BioGRID) [PMID 25609649, 26186194, 28514442, 33961781]; CDKL1 (IntAct/BioGRID) [PMID 25609649]; CEP19 (IntAct/BioGRID) [PMID 32296183]; COPA (IntAct/BioGRID) [PMID 25609649]; CSTA (IntAct/BioGRID) [PMID 25609649]; DMAP1 (IntAct/BioGRID) [PMID 25609649, 26186194, 28514442, 33961781]; DMWD (IntAct) [PMID 32814053]; DNM2 (IntAct) [PMID 32814053]; DPPA4 (IntAct/BioGRID) [PMID 32296183]; EP400 (IntAct/BioGRID) [PMID 25609649, 26186194, 28514442, 33961781]; EPC1 (IntAct/BioGRID) [PMID 25609649, 26186194, 28514442, 33961781]; EPC2 (IntAct/BioGRID) [PMID 25609649, 26186194, 28514442, 33961781]; FARSB (IntAct/BioGRID) [PMID 25609649]; FBXW5 (IntAct/BioGRID) [PMID 25609649]; FOXP3 (IntAct/BioGRID) [PMID 25609649]; GDAP1 (IntAct) [PMID 32814053]; GMCL1 (IntAct/BioGRID) [PMID 25416956, 32296183]; GRK2 (BioGRID) [PMID 35271311]; HDAC6 (IntAct/BioGRID) [PMID 25609649]; HOXC13 (IntAct) [PMID 25609649].
FOXR1 interacts with HOXD13 (BioGRID) [PMID 25609649]; HTT (IntAct) [PMID 32814053]; ING3 (IntAct/BioGRID) [PMID 25609649, 26186194, 28514442, 33961781]; KAT5 (IntAct/BioGRID) [PMID 25609649, 26186194, 28514442, 33961781]; L3MBTL2 (IntAct/BioGRID) [PMID 25609649]; LRRC3B (BioGRID) [PMID 25609649]; MAX (IntAct/BioGRID) [PMID 25609649]; MBTD1 (IntAct/BioGRID) [PMID 25609649, 26186194, 28514442, 33961781]; MEAF6 (IntAct/BioGRID) [PMID 25609649, 26186194, 28514442, 33961781]; MECP2 (IntAct) [PMID 32814053]; MEOX2 (IntAct/BioGRID) [PMID 25416956]; MMS19 (IntAct/BioGRID) [PMID 25609649]; MORF4L1 (IntAct/BioGRID) [PMID 25609649, 26186194, 28514442, 33961781]; MORF4L2 (IntAct/BioGRID) [PMID 25609649]; MRGBP (IntAct/BioGRID) [PMID 25609649, 26186194, 28514442, 33961781]; MYC (IntAct/BioGRID) [PMID 25609649, 26186194, 28514442, 33961781]; MYCN (IntAct/BioGRID) [PMID 25609649]; PEX26 (IntAct) [PMID 32814053]; PPCDC (IntAct/BioGRID) [PMID 25416956, 31515488, 32296183]; SMARCA5 (IntAct/BioGRID) [PMID 25609649]; SMC2 (IntAct/BioGRID) [PMID 25609649]; SMN1 (IntAct) [PMID 32814053]; SMN2 (IntAct) [PMID 32814053]; SNCA (IntAct) [PMID 32814053]; SORT1 (IntAct/BioGRID) [PMID 25609649].
FOXR1 interacts with SULT1A1 (IntAct/BioGRID) [PMID 26186194, 28514442, 33961781]; TOR1A (IntAct) [PMID 32814053]; TRRAP (IntAct/BioGRID) [PMID 25609649, 26186194, 28514442, 33961781]; TSC1 (IntAct) [PMID 32814053]; VPS72 (IntAct/BioGRID) [PMID 26186194, 28514442, 33961781]; YEATS4 (IntAct/BioGRID) [PMID 25609649, 26186194, 28514442, 33961781].